# sexual reproduction

Organism: Bos taurus
Source: Gene Ontology annotations
Aspect: biological process
Further genes annotated only to more specific terms: 446
Evidence codes: ISS sequence or structural similarity

A type of reproduction that combines the genetic material of two gametes (such as a sperm or egg cell or fungal spores). The gametes have an haploid genome (with a single set of chromosomes, the product of a meiotic division) and combines with one another to produce a zygote (diploid).

Genes annotated directly (2):
- LEP (leptin): involved in, ISS
- TNP1 (transition protein 1): involved in, ISS

Identifier: GO:0019953
Parent terms: is a reproductive process
Child terms with annotated genes: gamete generation (308); mating (1); fertilization (86); meiotic cell cycle (130)
